Organism: Schizosaccharomyces pombe
Source: PomBase single-locus phenotype annotations

Genes whose perturbation gives this phenotype (6):
- mug20 (protein mug20): mug20delta (deletion, microscopy) PMID:23395004
- pli1 (SUMO E3 ligase Pli1): pli1delta (deletion, microscopy) PMID:19756689
- rec10 (meiotic recombination protein Rec10): rec10delta (deletion, microscopy) PMID:23395004; rec10delta (deletion, microscopy) PMID:19756689
- rec25 (meiotic recombination protein Rec25): rec25delta (deletion, microscopy) PMID:23395004
- rec27 (meiotic recombination protein Rec27): rec27delta (deletion, microscopy) PMID:23395004
- rec8 (meiotic cohesin complex kleisin subunit Rec8): rec8delta (deletion, microscopy) PMID:23395004

Phenotype: abnormal protein localization to linear element
A cell phenotype in which the localization of a protein to linear elements is abnormal.
Identifier: FYPO:0000909
Synonyms: abnormal protein localisation to linear element
Parent terms: is a abnormal protein localization to nucleus during meiosis; is a abnormal protein localization during meiosis
Child terms with annotated genes: decreased protein localization to linear element (1)
